Organism: Homo sapiens
Source: Rat Genome Database disease ontology annotations
Further genes annotated only to more specific terms: 4077
Evidence codes: EXP inferred from experiment; IAGP association of genotype and phenotype; IEP expression pattern; ISO sequence orthology; ISS sequence or structural similarity

Genes annotated directly (20):
- DSG1 (desmoglein 1): EXP from CTD PMID:23974871
- AHR (aryl hydrocarbon receptor): EXP from CTD PMID:25768209
- SREBF1 (sterol regulatory element binding transcription factor 1): ISO PMID:10600799 | susceptibility, IAGP PMID:18692268
- ADRB2 (adrenoceptor beta 2): susceptibility, IAGP PMID:16082424
- PON1 (paraoxonase 1): EXP from CTD PMID:28396702
- CRP (C-reactive protein): EXP from CTD PMID:19131468
- LMNA (lamin A/C): IAGP from ClinVar PMID:28492532
- SREBF2 (sterol regulatory element binding transcription factor 2): ISO PMID:10600799
- UPB1 (beta-ureidopropionase 1): EXP from CTD PMID:18853477
- TJP2 (tight junction protein 2): susceptibility, IAGP PMID:12704386
- PTPN11 (protein tyrosine phosphatase non-receptor type 11): ISS from MouseDO
- ESRRA (estrogen related receptor alpha): EXP from CTD PMID:16515477
- PPARG (peroxisome proliferator activated receptor gamma): EXP from CTD PMID:19589179
- EPHX1 (epoxide hydrolase 1): IAGP PMID:12878321
- ETFDH (electron transfer flavoprotein dehydrogenase): EXP from CTD PMID:17050691
- HTR2A (5-hydroxytryptamine receptor 2A): EXP from CTD PMID:19142110
- HSPA8 (heat shock protein family A (Hsp70) member 8): ISO PMID:10469394
- NBN (nibrin): IAGP PMID:9590180
- INS (insulin): EXP from CTD PMID:19131468; IEP PMID:22151886
- BAAT (bile acid-CoA:amino acid N-acyltransferase): susceptibility, IAGP PMID:12704386

Genes annotated directly: IAGP from ClinVar (4):
COL4A1, CPT1A, PTS, SPG11

Disease: disease of metabolism
A disease that involves errors in metabolic processes of building or degradation of molecules.
Identifier: DOID:0014667
Synonyms: metabolic disease; metabolic diseases; thesaurismoses; thesaurismosis
Parent terms: is a Nutritional and Metabolic Diseases
Child terms with annotated genes: mineral metabolism disease (339); acquired metabolic disease (1865); phosphorus metabolism disease (34); lipid metabolism disorder (952); inherited metabolic disorder (3021); Proteostasis Deficiencies (577); Wasting Syndrome (4); Metabolic Bone Diseases (256); Metabolic Skin Diseases (51); Malabsorption Syndromes (160); Water-Electrolyte Imbalance (126); Metabolic Brain Diseases (467); Metabolic Syndrome (167); Hyperlactatemia (2); Acid-Base Imbalance (167); DNA Repair-Deficiency Disorders (210)
